cellular calcium ion homeostasis
Danio rerio, FishEnrichr library Phenotype GeneRIF Predicted zscore

Set type: genes predicted for the term from their co-expression with genes already linked to it

Genes (85):
ackr3b, acvrl1, ajuba, akt2, amotl2a, atp1a1a.2, canx, cav1, cd2ap, clcn2c, cldne, cnn2, col12a1b, col18a1a, col1a1b, col4a5, creb3l2, csad, ctsk, dusp6, ehd1b, enc3, ephb4b, erbb2, erbb3a,
erbb3b, foxi3a, foxq1a, foxq1b, fzd2, gata3, gcm2, gfpt1, grhl1, grna, havcr1, hoxb8a, ifi30a, itgav, itgb1a, jupa, kitlga, krt8, lamb1a, lum, lyn, mafba, mcamb, met, mmp14b,
mmp2, mpeg1.1, mvp, myh9a, myo1cb, net1, notch2, npc1, pak2a, pax9, pitpnaa, plod1a, plxnb2a.1, ppp2r3a, rab11a, rgs2, rhbg, rock2a, rpl5a, sdc2, slc12a10.2, slc12a3, slc20a1b, slc3a2a, slc4a2a,
slc7a7, slc9a3.2, tbx2b, vclb, vdac2, vwa2, wls, wnt5b, yap1, ybx1
